Phenotype: abnormal uterine NK cell physiology
Species: Mus musculus
Database: Mouse Genome Informatics, Mammalian Phenotype annotations of single-gene genotypes
Description: any functional anomaly of a natural killer cell subset that is found in the decidual of the uterus, is CD56-high, Galectin-1-positive and CD16-negative, and is the most abundant immune cell type in the decidual during the first trimester of pregnancy
Identifier: MP:0009099
Synonyms: abnormal decidual natural killer cell physiology; abnormal decidual NK cell physiology; abnormal dNK cell physiology; abnormal GMG cell physiology; abnormal granulated metrial gland cell physiology; abnormal uNK cell physiology
Parent terms: is a abnormal uterus physiology; is a abnormal NK cell physiology

Genes whose perturbation gives this phenotype (2):
- Ifngr1 (interferon gamma receptor 1): Ifngr1<tm1Agt>/Ifngr1<tm1Agt> PMID:10411532
- Ifng (interferon gamma): Ifng<tm1Ts>/Ifng<tm1Ts> PMID:10411532
